Organism: Rattus norvegicus
Source: miEAA, GO Annotations indirect mature

microRNAs (31):
- rno-miR-1-3p
- rno-miR-103-3p
- rno-miR-106b-5p
- rno-miR-107-3p
- rno-miR-127-3p
- rno-miR-133a-3p
- rno-miR-133b-3p
- rno-miR-146a-5p
- rno-miR-181a-5p
- rno-miR-19b-3p
- rno-miR-203a-3p
- rno-miR-206-3p
- rno-miR-21-5p
- rno-miR-25-3p
- rno-miR-27a-3p
- rno-miR-27a-5p
- rno-miR-27b-3p
- rno-miR-290
- rno-miR-29a-3p
- rno-miR-30a-5p
- rno-miR-30b-5p
- rno-miR-30c-5p
- rno-miR-31a-5p
- rno-miR-34a-5p
- rno-miR-363-3p
- rno-miR-378a-3p
- rno-miR-433-3p
- rno-miR-7a-5p
- rno-miR-7b
- rno-miR-93-5p
- rno-miR-9a-5p

microRNA set: RNA polymerase II transcription regulatory region sequence-specific DNA binding (GO:0000977)
